Organism: Homo sapiens
Source: DSigDB
Evidence: approved drug, ChEMBL activity

Targets (5):
- FLT3 (fms related receptor tyrosine kinase 3)
- KIT (KIT proto-oncogene, receptor tyrosine kinase)
- PDGFRA (platelet derived growth factor receptor alpha)
- PDGFRB (platelet derived growth factor receptor beta)
- YES1 (YES proto-oncogene 1, Src family tyrosine kinase): Potency 2.2 nM

Compound: PONATINIB
